Organism: Rattus norvegicus
Source: miEAA, miRWalk GO mature

microRNAs (1):
- rno-miR-494-3p

microRNA set: GO0060670 branching involved in labyrinthine layer morphogenesis
